Phenotype: medulla layer M8
Species: Drosophila melanogaster
Database: FlyBase phenotype annotations (phenotypic class, or the anatomical structure affected)
Description: Lateral-most layer of the inner medulla, immediately medial to the serpentine layer.
Identifier: FBbt:00003758
Synonyms: medulla layer 8
Parent terms: is a medulla layer; part of inner medulla

Genes whose perturbation gives this phenotype (1):
- vvl (ventral veins lacking): vvl<dfr-E82> (somatic clone) PMID:21303851
